EGLN2
Homo sapiens, miEAA, NPInter precursor

microRNAs (5):
hsa-mir-107, hsa-mir-150, hsa-mir-222, hsa-mir-24-1, hsa-mir-6838
